Cell type: Basal epithelial cell, Lung
Species: Homo sapiens
Database: CellMarker 2.0
Cell Ontology: CL:0002327
Papers: Molecular mapping of interstitial lung disease reveals a phenotypically distinct senescent basal epithelial cell population. JCI insight 2021 (PMID 33705361)
Tissue: Lung
Condition: normal

Marker genes (3):
- KRT5 (keratin 5): experiment (PMID 33705361)
- KRT14 (keratin 14): experiment (PMID 33705361)
- KRT17 (keratin 17): experiment (PMID 33705361)
